Organism: Homo sapiens
Source: Probes & Drugs

Targets (10):
- CYP2D6 (cytochrome P450 family 2 subfamily D member 6 (gene/pseudogene)): cellular pActivity 5.31
- HRH3 (histamine receptor H3): biochemical pActivity 5.89
- SIGMAR1 (sigma receptor chaperone 1): cellular pActivity 8.58
- DRD3 (dopamine receptor D3): biochemical pActivity 5.03
- ADRA2C (adrenoceptor alpha 2C): biochemical pActivity 5.68
- KCNH2 (potassium voltage-gated channel subfamily H member 2): biochemical pActivity 5.8
- CHRM2 (cholinergic receptor muscarinic 2): biochemical pActivity 5.16; cellular pActivity 5.66
- CHRM3 (cholinergic receptor muscarinic 3): biochemical pActivity 5.17
- ADRA2B (adrenoceptor alpha 2B): biochemical pActivity 5.44; cellular pActivity 5.69
- OPRD1 (opioid receptor delta 1): biochemical pActivity 4.72

Compound: EPERISONE
